Organism: Macaca mulatta
Source: Gene Ontology annotations
Aspect: biological process
Evidence codes: IEA electronic annotation

Genes annotated directly (2):
- MEGF10 (multiple EGF like domains 10): involved in, IEA
- EPHB1 (EPH receptor B1): involved in, IEA

GO term: skeletal muscle satellite cell activation
The change of a skeletal muscle satellite cell from a mitotically quiescent to a mitotically active state following exposure to some activating factor such as a cellular or soluble ligand. In adult muscle, satellite cells become activated to divide and differentiate in response to muscle damage.
Identifier: GO:0014719
Parent terms: is a cell activation
